# Wernicke-Korsakoff syndrome

Organism: Homo sapiens
Source: Alliance of Genome Resources disease annotations
Evidence codes: IEP expression pattern

A nutritional deficiency disease that is characterized by ophthalmoplegia, ataxia, change in mental status and acute onset of severe memory impairment without any dysfunction in intellectual abilities, and has material basis in thiamine deficiency.

Associated genes (2):
- POMC (proopiomelanocortin): marker, IEP PMID:1650797
- AVP (arginine vasopressin): marker, IEP PMID:2425205; IEP PMID:7662042

Identifier: DOID:10915
Synonyms: alcohol-induced encephalopathy; Korsakoff's amnesic syndrome; Korsakoff's psychosis; Korsakoff's syndrome; Korsakoff Psychosis; Korsakoff syndrome
Parent terms: is a thiamine deficiency disease; is a Memory Disorders; is a Alcohol Amnestic Disorder
